# Kaposi Sarcoma

Organism: Homo sapiens
Source: Harmonizome dataset DisGeNET Gene-Disease Associations
Set type: disease
Association: gene-disease associations curated from genetic association studies
Measurement: genetic association by data aggregation from genome-wide association and other genetic association studies

Genes (476):
ASCC1, LIG4, POMC, DCTN6, ACTB, PTGS2, PAM, ITGB3, EIF2AK2, FAM107B, MS4A1, MSC, LRPPRC, RNASE2, MAP4K4, TMED7-TICAM2, CIB1, TGFBR2, CFLAR, H4C16, EPHB4, EFNB2, MCL1, OSM, APEX1,
CXCR1, SHISA8, SHFL, LGALS3, CCND1, OXER1, TSC2, XPO1, PCNA, HLA-A, PPARG, RNASE1, HLA-DQA1, PTPN6, GPRC6A, SPHK2, SOCS1, POU2AF1, S1PR3, AGO2, HSPA4, AICDA, KISS1R, IGF1, MALT1,
BCR, TNFRSF8, EHMT1, FOXO3, RBMS3, CBLL2, SELE, CGAS, SYT1, CDKN2A, GABPA, TNFRSF4, LRPAP1, TLR7, CTSB, FGF4, NR0B2, LRIT1, CNR2, MRGPRX4, UNC93B1, LGALS1, CXCL8, PDGFA, PF4V1,
UCHL1, NR3C1, GPR151, IFNA1, INSR, RBM15, SIGLEC1, LTA, CCL1, DCP1A, SUGP1, IFI27, KIT, BCL2L1, EPHA7, USP7, LYVE1, PIN1, CTNNB1, MLYCD, BCL6, PTK2B, IL1B, RAD50, RPS6KB1,
CCL5, CXCL12, SLC6A3, IRF1, PDCD1LG2, SLC22A2, MTOR, CLDN2, ERVW-1, F13A1, MDM2, GORASP1, CCL11, PIK3CD, MYC, CXCR4, RCAN1, FCGR3A, MAP3K7, RELA, CD34, ADRA2B, INTS2, CSHL1, CASTOR1,
TESC, FAM120C, AGRP, UBE2V1, MRGPRF, GEM, PLCG1, BECN2, NTRK1, HIF1A, ZHX2, FLT4, ERG, CD80, VEGFA, MIP, LRP1, CHD7, MAPK8, CLIP2, MMP14, SLC12A3, APBA1, TNFAIP3, MMP13,
ACKR3, CASP3, IL1A, STIM1, NFKB1, HACE1, TYMS, NFATC2, KRT20, IDO1, PAG1, MPO, CD40, NDRG1, KAT5, NEDD8, RBP4, HLA-G, ADRA1A, NPM1, ZNF763, MAK16, MRE11, CDKN1A, MZB1,
RBFOX2, IFNL4, SEMA3A, SSTR4, AURKB, RECQL, GADD45B, MLH1, ALB, H4C11, GBP1, ZNF331, BCL2, EIF4EBP1, ARC, PIK3R2, IL6ST, YAP1, NEUROG1, ZNRD2, NDUFS7, IFNA2, IGF1R, INHBB, BSG,
KDM6A, CTTNBP2, UBASH3B, TICAM2, PLVAP, TCHP, H4C5, CDK6, SLC12A9, ANGPTL4, S1PR1, SEMA7A, NFE2L2, ATM, MRGPRX3, FZD4, EREG, EDNRB, ANOS1, REL, FOXO1, HMOX1, DHFR, SHCBP1, TLR9,
MKI67, RBM45, IL6, BRD2, RREB1, EPHA4, ROBO3, WT1, ZNF436, LGR6, NCOA2, EGF, RIGI, MNDA, SRRM2, AQP1, KRT15, PSMD9, ITGA5, IFNA13, LPAR2, RPS6KA3, CD274, TNRC6A, KIR3DS1,
ANGPT2, TNIP3, ZNF569, KIR2DL2, CXCR2, SND1, GPR42, H4C6, HDAC5, IL10, ZNF629, AKT1, JAG1, ARID3B, NOS3, PDLIM7, COL18A1, XCR1, FERMT1, IKBKE, IRF3, LPA, PTK2, FBXW7, IL32,
KLRC4-KLRK1, ARTN, TNIP1, ADA2, BCL10, PROX1, MMP2, RUNX3, NLRP2, TLR4, H4C2, EGFL7, EDNRA, TERT, H4C8, H4C4, HLA-DRB1, MAPK1, IGF2, EPHA1, IFI16, EZH2, EPHB2, GDE1, FUS,
RAC1, H4C12, SIRT6, PDGFRB, HLA-C, IRF7, ANPEP, AXL, CCR3, TRIM43, PIK3C2A, RBPJ, CTCF, ERBB2, SOCS6, NBN, TP53, IRAK1, EIF4E, ETS1, H2AX, FGFR2, FGFR1, HP, PECAM1,
CCL20, H4C9, DLL4, DDX6, MAP2K1, MMP7, PAX2, TYRO3, IFNG, ADAMTS1, CASP8, XBP1, IL1RN, CCR5, EGR1, HEY1, WDR19, IFNL3, WNK1, SLC7A11, RAF1, PLAAT4, ASS1, MT3, PEDS1,
CISH, KIR3DL1, IFNB1, CLIP1, BRS3, IGF2R, TNF, CXCL10, FSD1L, EDN1, PTPRC, BUB1, ITGAV, CACNA1G, STAT6, OR10A4, PTBP1, H4C14, MUC1, KDR, MRGPRX1, DCN, VEGFC, SUMO2, CXCR6,
MIB1, TMED7, ANXA6, CD86, OPN1LW, PIK3CG, MPLKIP, PNO1, AR, PEDS1-UBE2V1, CAMP, IL4, SMPX, FGF3, FADD, HDAC1, SKP2, TRAF3, CD1D, CD40LG, IRF2, TNFSF10, SDC1, OPN1SW, IRF4,
CDK1, ATN1, SUMO1, EPAS1, TAT, SSRP1, MUL1, TEK, PIK3CA, KRAS, YTHDF2, CREBBP, CCR6, LPAR3, KLRK1, SCTR, SLK, H4C3, ITGB1, POU2F2, CEBPA, ZIC2, ID1, PCBP4, CERK,
FSD1, H4C15, HGF, PIK3CB, TRIM28, IL13, H4C1, PRKN, PDPN, VCAM1, HSP90AA1, TGFB1, TNFSF4, PTX3, H4C13, STAT3, CXCL1, CTNND1, CD70, THBS1, CEBPB, MUM1, IKBKG, FGF2, NME1,
RENBP, FGF5, APBA2, VDR, EPHA2, TSC1, HLA-B, NUCLEOLIN, IL12A, ICAM1, SUV39H1, CREB1, STAT4, ZNF253, CDKN1B, MBL2, MT-CO2, CDKN3, IRF5, PDCD1, SIRT1, ARHGEF7, CASTOR2, SERPINH1, SUMO3,
TAOK3

Link: https://www.disgenet.org/browser/0/1/0/C1955634
